# all-trans-retinol binding

Organism: Bos taurus
Source: Gene Ontology annotations
Aspect: molecular function
Evidence codes: IBA biological aspect of ancestor; IDA direct assay; IEA electronic annotation

Binding to all-trans-retinol.

Genes annotated directly (4):
- CYP2W1 (cytochrome P450 family 2 subfamily W member 1): enables, IEA
- LOC101906939 (retinol-binding protein 1): enables, IBA
- CYP27C1 (cytochrome P450 family 27 subfamily C member 1): enables, IBA
- RBP1 (retinol binding protein 1): enables, IDA PMID:7744071; IBA

Identifier: GO:1904768
Parent terms: is a retinol binding
